Organism: Homo sapiens
Source: Harmonizome dataset CCLE Cell Line Gene Expression Profiles
Set type: cell line
Association: gene-cell line associations by differential expression of gene across cell lines
Measurement: gene expression by microarray

High expression (439):
VSTM4, KLHDC7A, DZIP1L, COL20A1, SLC2A2, MRPL37, TRIM56, LOC91450, LARGE1, MIDEAS, DAPK1-IT1, EIF4ENIF1, CCDC150, ZNF366, MORC4, GET1, TERF1, TBXAS1, B4GALT4, HIPK2, MLN, DGCR5, PSORS1C3, TMEM35B, WWTR1,
NPY4R, HMGXB3, SLC12A9, SFXN5, TLL2, LFNG, DNAJB8, GALNT10, ACADS, B9D2, GNPTAB, HCG9, LMAN2, UNC119B, TSSK1B, DSTNP2, SHROOM4, CRYZ, SCRN2, RPL23AP32, SEMA5B, LOC100506498, MORN1, RRAGA, SHANK2,
PIGQ, ZDHHC1, NAA30, ACTR1B, CARD10, LPCAT1, CLVS1, MACF1, GPR135, CAMK1, GALNT9, FIBCD1, LIMK1, TBC1D26, GLIS3, FBXL19-AS1, ABHD16B, C19orf44, PRKCG, TMEM43, ARSD, PPIL6, CGNL1, FREY1, MBD5,
FKBP10, PIGS, KIAA0319L, SPACA6, MTNR1B, SORCS2, CHRNA4, ADAMTS16, TSSK6, GALNT14, LOC100506813, PDIA4, ORAI3, CD70, ATG16L1, SUSD1, RHBDD3, PPP1R37, TAAR5, WDR91, ISY1, PIGK, LOC100507560, AGPAT4, CDH6,
MGLL, SCUBE1, DMGDH, APOL1, PIAS4, TMEM44, KRT35, SLC22A31, FBXL9P, ARF5, DNAH7, B4GALT1, LOC375196, ITPR1, DNAL4, JAK1, MORN2, CUL9, NTN3, AGER, P2RX3, COL23A1, SLC38A6, GPR45, PNMA1,
ZC3HC1, PCDHA5, LCA5L, BAZ1B, SLF2, DNM2, HPS3, LAMTOR4, ADCK2, LRRC8E, ZGLP1, OSGIN2, ADAMTSL3, SLIT3, TMEM132A, LINC00029, ELFN2, PAPLN, PLAA, DAPK1, NCS1, DKKL1, FBXO17, TADA3, ARL4C,
KANSL1L, SPR, AGPS, TMEM140, TMEM239, EFNA5, ZNF212, HOGA1, SLC6A11, ABCA17P, RBM43, IGSF1, ENDOV, B3GALT5, VPS37D, KCNIP1, PEF1, AP3D1, LMAN2L, REST, STX1B, NTPCR, FPR1, SERPINF2, RETREG2,
CHADL, MIR1-1HG, PPM1B, XPC, THNSL2, CIRBP, ZBTB12, SMTNL1, SIGLEC8, SCTR, ATP2B4, EVC, KCNJ16, DCAF12L2, KCNG2, TRAPPC5, SDF2, ARHGAP6, GLS, GPX4, H4C13, SPAG7, CCDC127, STK11, TCTN1,
CELA2A, PGBDF, DYNC2LI1, KCNA7, HS3ST6, CYREN, EVX1, FBXW9, UCK1, RNF121, LHX5, CCDC63, UGGT1, TMEM184A, SLC22A6, ELL, PORCN, AGBL2, OOEP, PPP6R2, PICK1, GRB14, COMMD4, ANKRD33B, IQCF1,
PSMB1, DCAF12L1, PLA2G2F, SPTBN1, INTS1, KCNH3, LOC100506446, SLC61A1, BRK1, PTCRA, GAL3ST2, DNAAF8, TBP, LZTS1, SPSB2, SEMA4B, FAM47C, RUSC2, USP22, FAM161B, PCDHA10, DEPP1, DGKD, ISM1, CIITA,
MGC27345, EP400, BICC1, IQCC, SUMF1, C10orf71, GSDMD, RAB11FIP5, IAH1, SYT13, B4GALNT2, B3GNT4, SULT1C2, CSH2, RAB9B, IGF2-AS, ACTRT2, BCO1, TMEM163, ACMSD, CRYBB3, LINC02878, CAPN11, SORCS3, APOL2,
ITPR3, C10orf62, CNIH2, PRDM8, WNT7B, CHURC1, CFAP221, COL7A1, LYZL4, ITGAV, CCDC198, LOC100422737, HPR, HS3ST3A1, PPIC, FAM120B, RAPGEF3, LMNB2, FGFR1, ZC3H7B, BEND7, ADGRA1, CNOT11, UXS1, SLC3A1,
BCL6B, FUT2BP, FSHB, CIB1, TINAG, ADGRG2, MIOX, PHOSPHO1, AGRP, IGFALS, AMH, THRAP3, TSPAN16, NHLRC4, NDUFS7, RNF216, KHDC3L, ARMC5, PLGRKT, C19orf25, ITIH5, KCND1, SPNS1, TM4SF18, MEX3D,
GPT, GP9, SHH, CLBA1, ASIC2, C1orf122, PISD, PPP1R1A, SRRM3, RRAD, NAGLU, GPRIN2, GABRR2, ITGB3, ACLY, ARSL, HHIPL2, NXN, PARD3, RRAGB, GNPDA1, PRPF40B, JADE1, SLC6A7, PSPN,
GLIPR2, WSCD1, PLPPR5, SMYD4, TAPBP, PTPRS, ACSM5, ADGRB1, PDGFB, H3-4, GPR68, ADCY8, TTC23L, MEGF8, PLA1A, NME5, TMEM245, MYH9, CIMAP1B, NACC1, SEM1, SLC17A3, AREL1, AKAP7, ARMC10,
LHB, MTF1, RAD54B, HES7, ZNF587, NR5A1, A4GALT, LOC100128374, RGS20, WFDC3, WDR81, SPATA3, DPYS, TUSC1, FHDC1, PITPNM1, ACVR1B, COQ6, DCAF5, SPINK13, USP51, IGLV3-10, C5orf15, CYMP, TMEM9,
NCBP3, TMEM91, CAPZA2, LOC286359, PRKAR2B, TMEM127, STARD8, TOMM22, NHERF2, KCTD17, CASP16P, KRTAP2-1, HLTF, FPR2, YIPF1, ARPC4, NEURL3, GALNT11, ECE1, IFT80, TRIM38, HARS2, NXNL2, ERMAP, PLEKHN1,
ZNF385D, KNDC1, FAM20C, ALKBH4, TNFAIP6, AP1S1, ERFE, SYNPO, TMEM248, FOXP3, IL20RB, SLC48A1, GLIS2, MIP

Low expression (540):
TAFA4, IKZF5, EXOSC10, GIMAP4, BPIFA4P, SLAMF6, C20orf202, MRPS21, ZNF213, LINC00307, LOC339568, TBXT, SC5D, KCNIP4, CEACAM6, HCG22, GDPD2, ABCC13, KCNK17, TNFSF18, SLC35D4, MGA, PLCD1, MEGF9, ASTN1,
RAP1A, PSG2, LOC100652931, HERC1, PSG11, ADIPOQ, SPRR2A, TRAV40, MRPL48, PIP5K1B, ZNF583, CNGB3, AGL, ARFIP2, HAL, UBR1, ANKRD37, APOF, RAET1E, INHBC, TYR, KRT38, CYP2A13, STON2, INO80C,
CNTRL, NKAIN3, GDAP2, TRERF1, MATCAP1, TDRG1, TYRP1, KIF17, COQ2, IL12RB2, SLC71A1, PLEKHA8, CEP104, COPB1, ZNF211, NOL7, HINFP, CYP27C1, ENPEP, ANO8, C3orf49, SRRM4, RAB3IL1, LOC286149, MAMSTR,
LZIC, SIGLEC6, RNMT, ACAP3, LSS, ATP2B2, MAN1A2, SNX27, UVRAG, TIPARP-AS1, PPP2R3C, LRIF1, CROCCP2, COX4I1, CCDC7, SERPINB8, MACO1, OR5E1P, RANBP9, ZNF551, IQCF3, SPAST, WRAP73, GRHL3, FAM162B,
LOC388942, SPRR1B, C2CD2L, KRTAP4-9, HECTD3, CTH, EPRS1, SPAM1, SMCHD1, SCPEP1, TAS2R38, UBIAD1, AP2A1, TSG101, MAML2, KDM1B, GPR3, CACNG5, BRMS1L, CENPT, P2RY8, GAR1, LRRC52, ADK, PLK1,
CLCA4, SPATA6L, DNASE2, SLC39A2, UBAC2-AS1, BPNT1, ZKSCAN8, KNSTRN, SULT1E1, GTPBP8, PRMT3, SLC9B1, HIPK1, DDX20, LOC339685, PLEK, STXBP3, NARS2, FRRS1L, PRSS3, LOC100505718, CPA3, DLX2, TERF2, ATE1,
CDK8, OR6W1P, IDI2-AS1, CCDC178, SCAI, APLP1, SMAP2, KRTAP1-5, RSBN1, GSTM5, SLC25A20, LRRC57, CCR5, VCF1, CCDC62, GRIA1, SACM1L, BRAF, OR1D2, SLC17A4, AP4B1, EMC8, FAM43A, FUT1, CLASP2,
TEX2, ZNF155, HERC3, PIK3C2A, ZC3H13, H1-0, SLC45A1, PIP, PAPSS1, GPR171, BROX, PAH, PCGF1, RARG, LAMP5, HRG, CPEB3, ACSBG2, C1orf220, DENND1A, KCTD16, PRORP, HPS5, LOC100506122, CNTN5,
CBLIF, PDE1B, RASSF10, CSF2RB, RFX6, CGA, DAB1, UFSP2, FMN1, TFB1M, AHCYL2, LOC729506, CHODL, TMEM176B, DDRGK1, ESRG, LINC01148, ZBTB26, AQR, LOC286370, FGFBP3, NMUR2, NEUROD1, MAML3, PEX14,
SF3B4, CHAMP1, TMC8, TAAR3P, SMARCB1, KLK6, OR7A5, ZSCAN32, ZFYVE9, STIM2, ALAD, ARCN1, MON1A, CC2D2B, ACSS3, CLUHP3, MRPS18C, TMEM161B, PKD1L1, NOSTRIN, MPC1, DLAT, DNAJC9-AS1, PIGM, DENND4A,
C12orf42, RENBP, NUP54, OPRPN, ERICH6, SLC25A19, G3BP2, RUBCN, TMPRSS4, PLSCR2, SMPDL3B, SYNPR, PPP6C, PIAS1, CD48, MEIG1, GIMAP6, TAF2, SLC35A3, DDX42, GMNC, DMAC2L, TXNDC2, AKAP19, APOBEC4,
STAG3, TCAIM, LINC02145, KRT24, CDC42, CDH19, NAF1, LRRC32, ANKRD49, FBXO33, ATP1B2, DBIL5P2, RBM18, SALL2, LINC00520, CCDC152, ANKAR, SLC8A3, RNF24, RPL27A, DYNC1LI1, GKN2, PITPNC1, TASOR2, SRPRA,
SUSD5, TUSC7, WNK3, TRAJ41, BACH1, PSMF1, STARD5, ATP6V0A2, NAA16, MLIP, EXOC6, EIF1B, RPL14, ATG3, WDR64, KLHDC1, CSN3, INTS12, LOC100130428, FILIP1L, MAGI3, RNF214, RAB6A, SELL, SPRTN,
AMPD3, NUP58, FEV, CYP2C9, STKLD1, NCKIPSD, ZNF132, SCYL2, ERCC6L2, PLAGL2, YTHDF3, TERT, MROH8, MICU2, ZNF333, SNRNP35, CAPN14, ALDH3A1, FOLR2, PRMT5, CCL25, ZW10, EXTL2, NAA11, NUP210P1,
SCGB3A2, PHKB, HELQ, COPS4, OR2C3, ZNF418, CDO1, INTS9, MTMR7, LOC100506473, PHF6, PTPRA, ZNF134, CYYR1, DCLRE1C, TRIR, PEAK1, ZNF559, HAO1, LARP1, POU2AF1, MINDY1, PLTP, ARHGAP12, CHD8,
EZHIP, SELENOK, TSBP1, PPP6R3, GZMH, SGTB, CCDC126, DNAJC11, LRFN4, INTS4, GABPA, MAGEA10, USPL1, SEC24B, ZPBP2, CIZ1, VPS33A, ARL5B, LOC284294, ZSCAN23, RNF43, LAX1, CFL1, CERS3, PUSL1,
ZNF185, DENND1C, DYNC1I1, OR51E1, AGTPBP1, RPGR, MRPL38, SPINT3, ENKUR, SACK1B, TTC41P, PRR15L, FBXO38, THTPA, LOC113230, CDKN2AIP, LINC01555, GTPBP2, SLC4A8, MS4A6A, OXGR1, TMEM131L, DBNDD1, ARHGEF7, USP28,
HIPK3, WWP2, RC3H2, SLC12A6, C10orf88, LMBRD2, MYPN, CAPN9, NGDN, CSMD3, CNST, GNA13, PRDX2, ABHD12B, TRIM28, TET1, ELOVL6, AZI2, STGC3, KRT34, ALKBH1, CD3E, RIOK3, DR1, SDHD,
SPINK5, LHCGR, PPP1R12B, SMIM13, NALCN, LOC100507389, OMG, ZSCAN22, DBT, KCNH7, DNAJC28, EFL1, PROSER1, RNASE6, CILK1, GDA, PDE4DIP, MINDY3, RRH, SERPINA9, TAS2R4, IL10, PPM1N, LCK, ARRB2,
NAPA, DNAJC3, CLEC1A, SFTA3, ARID1A, ADGRE1, ENTPD3, CCDC112, DVL1, MOB2, MTMR2, NAPG, FAM162A, ABHD13, FBXW11, HORMAD2, SOX21, SERAC1, TIRAP, VN1R2, IPMK, PMCHL1, COG3, HSPA6, DNTTIP2,
EPSTI1, TMEM214, HMBOX1, ZNF415, ADGRE2, GLMN, SLC7A6, LOC441601, SPMIP10, GAN, GTF2F2, GNRHR, BTN1A1, NCOA7, UBL3, PGLYRP4, SIRPB2, GTPBP4, RIOK1, NADK, LATS1, ADCY4, H2BC7, IRF3, ZNF654,
LOC253573, C1D, KLHL3, SORT1, ZNF79, H2BC21, ADAP2, CDC50B, ZIC3, FDFT1, ENOPH1, IL36B, LINC00597, STRN4, PPP4R2

Gene set: SLR26
cell line derived from kidney (Cancer Cell Line Encyclopedia)
